Disease: autoinflammatory disease
Species: Xenopus laevis
Database: Alliance of Genome Resources disease annotations
Description: A primary immunodeficiency disease that is characterized by the activation of innate immune cells without an infection or injury being present, thus kickstarting the release of cytokines and other immune responses, causing fever and inflammation.
Identifier: DOID:0051000
Parent terms: is a primary immunodeficiency disease; is a Fever; is a Inflammation
Child terms with annotated genes: proteasome-associated autoinflammatory syndrome (6); autoinflammation, panniculitis, and dermatosis syndrome (1); neonatal nephrocutaneous inflammatory syndrome (2); neonatal inflammatory skin and bowel disease 1 (2); Majeed syndrome (2); TNF receptor-associated periodic syndrome (2); familial cold autoinflammatory syndrome (2); Hereditary Autoinflammatory Diseases (109)
Evidence codes: IEA electronic annotation

Associated genes (4):
- htr1a.L (5-hydroxytryptamine (serotonin) receptor 1A, G protein-coupled L homeolog): implicated via orthology, IEA based on HTR1A (Hsa)
- socs1.S (suppressor of cytokine signaling 1 S homeolog): implicated via orthology, IEA based on SOCS1 (Hsa)
- socs1.L (suppressor of cytokine signaling 1 L homeolog): implicated via orthology, IEA based on SOCS1 (Hsa)
- htr1a.S (5-hydroxytryptamine (serotonin) receptor 1A, G protein-coupled S homeolog): implicated via orthology, IEA based on HTR1A (Hsa)

Further genes annotated to more specific terms (115):
cpb2.S, nlrc4.L, psmg2.L, il1b.L, lpin2.L, cyp1a1.L, adipoq.S, ifng.L, ifng.S, il21r.L, fas.S, crp.2.S, vdr.S, mthfr.L, cd40lg.L, cpb2.L, tnf.L, adam17.S, il18.S, il6.S, plcg2.L, vegfa.L, cfb.L, il1b.S, crp.L,
hmox1.S, rnf31.L, hmox1.L, fut2.S, mthfr.S, stat4.L, mmp9.2.L, ptpn22.L, vim.2.L, fut2.L, tnfrsf1a.S, f5.L, f2.L, psmb8.L, edn1.S, il6.L, tgfb1.S, slc11a1.L, cat.3.L, mvk.L, pomc.S, cat.2.S, igf1.S, sod1.L, vim.S,
pik3cg.L, cd40lg.S, mbl2.L, tlr2.S, pik3cg.S, proz.L, tnf.S, vegfa.S, mmp9.2.S, vim.L, tlr3.L, tlr8.L, otulin.S, serpine1.L, il6st.S, vdr.L, dhcr7.S, igf1.L, adam17.L, pomc.L, nos3.L, il10.S, tlr2.L, sting1.S, egfr.L,
il21r.S, dhcr7.L, cyp3a4.2.L, mmp9.S, mmp2.S, serpine1.S, f2.S, ikbkg.L, irf8.S, itga2.L, egfr.S, adipoq.L, crp.4.L, il6st.L, lyst.L, crp.2.L, cfb.S, vwf.L, sod1.S, cyp1a1.S, il10.L, lpin2.S, ctla4.L, cyp3a4.L, tnfrsf1a.L,
edn1.L, cat.3.S, cat.2.L, psmb4.L, ace.L, tgfb1.L, pomp.L, irf8.L, psmb4.S, pomp.S, stat3.L, cat.L, il18.L, ctla4.S, rnf31.S
